Organism: Mus musculus
Source: Mouse Genome Informatics, Mammalian Phenotype annotations of single-gene genotypes

Genes whose perturbation gives this phenotype (1):
- Tbx1 (T-box 1): Tbx1<tm1Bld>/Tbx1<tm1Bld> PMID:11971873

Further genes annotated to more specific terms (17):
- Bmp10 (bone morphogenetic protein 10)
- Sox4 (SRY (sex determining region Y)-box 4)
- Shroom3 (shroom family member 3)
- Gata3 (GATA binding protein 3)
- Foxp1 (forkhead box P1)
- Tll1 (tolloid-like)
- Hspg2 (perlecan (heparan sulfate proteoglycan 2))
- Myh10 (myosin, heavy polypeptide 10, non-muscle)
- Vcan (versican)
- Hhex (hematopoietically expressed homeobox)
- Fgfr2 (fibroblast growth factor receptor 2)
- Pkd1 (polycystin 1, transient receptor potential channel interacting)
- Ssr1 (signal sequence receptor, alpha)
- Tbx2 (T-box 2)
- Gata4 (GATA binding protein 4)
- Rxra (retinoid X receptor alpha)
- Aldh1a2 (aldehyde dehydrogenase family 1, subfamily A2)

Phenotype: abnormal conotruncus morphology
any structural anomaly of the distal portion of the bulbus cordis that will give rise to the conus cordis, which will give rise to the outflow regions of the ventricles, and the truncus arteriosus which will be divided into proximal ends of the ascending aorta and pulmonary trunk
Identifier: MP:0010583
Synonyms: abnormal bulbus cordis, rostral half morphology
Parent terms: is a abnormal heart tube morphology
Child terms with annotated genes: abnormal conotruncus septation (3); abnormal conotruncal ridge morphology (17)
